Mesostigma viride: curated Gene Ontology annotations
Source: UniProt-GOA
Evidence codes: ISS sequence or structural similarity

ATP hydrolysis activity (molecular function, GO:0016887)
- O65316 (Actin): enables, ISS

peptidoglycan glycosyltransferase activity (molecular function, GO:0008955)
- ftsW (Putative peptidoglycan glycosyltransferase FtsW): enables, ISS

serine-type D-Ala-D-Ala carboxypeptidase activity (molecular function, GO:0009002)
- ftsI (Peptidoglycan D,D-transpeptidase FtsI homolog): enables, ISS
